# Supraventricular Tachycardia

Organism: Homo sapiens
Source: Enrichr library GeDiPNet 2023
Set type: genes associated with a disease
Resource: http://gedipnet.bicnirrh.res.in/

Genes (27):
- CACNA1C (calcium voltage-gated channel subunit alpha1 C)
- LMNA (lamin A/C)
- CACNA1D (calcium voltage-gated channel subunit alpha1 D)
- SLMAP (sarcolemma associated protein)
- RANGRF (RAN guanine nucleotide release factor)
- CACNA2D1 (calcium voltage-gated channel auxiliary subunit alpha2delta 1)
- KCNE3 (potassium voltage-gated channel subfamily E regulatory subunit 3)
- SCN5A (sodium voltage-gated channel alpha subunit 5)
- KCNE5 (potassium voltage-gated channel subfamily E regulatory subunit 5)
- SCN1B (sodium voltage-gated channel beta subunit 1)
- RYR1 (ryanodine receptor 1)
- SCN10A (sodium voltage-gated channel alpha subunit 10)
- KCND3 (potassium voltage-gated channel subfamily D member 3)
- CALM2 (calmodulin 2)
- AKAP9 (A-kinase anchoring protein 9)
- ABCC9 (ATP binding cassette subfamily C member 9)
- CACNB2 (calcium voltage-gated channel auxiliary subunit beta 2)
- SCN3B (sodium voltage-gated channel beta subunit 3)
- HCN4 (hyperpolarization activated cyclic nucleotide gated potassium channel 4)
- KCNJ8 (potassium inwardly rectifying channel subfamily J member 8)
- SCN2B (sodium voltage-gated channel beta subunit 2)
- NAA10 (N-alpha-acetyltransferase 10, NatA catalytic subunit)
- TRPM4 (transient receptor potential cation channel subfamily M member 4)
- GPD1L (glycerol-3-phosphate dehydrogenase 1 like)
- KCNJ2 (potassium inwardly rectifying channel subfamily J member 2)
- CACNA1S (calcium voltage-gated channel subunit alpha1 S)
- PKP2 (plakophilin 2)
